BMAL1 (basic helix-loop-helix ARNT like 1) (part 1 of 6)
Homo sapiens, GTRD 20.06

Method: at least one ChIP-seq meta-cluster of the factor in the promoter, -1000 to +100 bp from the transcription start site

Bound genes (16131):
FJX1, LINC03227, CYB5R4, ENSG00000279785, AIMP1, TMEM70, PJA1, SNHG29, TUBG2, AC005224.1, TAF9, PPP4R1, ENSG00000226432, UBL7-DT, ENSG00000249852, KLHL8, SERPINB6, STAG3, BRINP3, ATP7B, GJD2-DT, FAM193A, ENSG00000227438, DACT3-AS1, ENSG00000251357,
MYO1D, HSD11B1L, SUCO, TDRKH-AS1, ENSG00000261459, HIP1, NEK5, ACYP1, RN7SKP175, SWAP70, ENSG00000256594, DOK4, CREBL2, SLMAP, MED30, PCCA, RN7SL255P, DYNLT2, CLIC1, DELE1, TLX2, MIR548AL, OPA3, SIX5, PPM1D,
RBFA, ENSG00000248122, RAMP2-AS1, RPS6KA2, ABCG2, CERS2, RNPEPL1, C5orf47, TRPS1, LOC105371956, ENSG00000196295, ENSG00000230910, SPATA6, FUT9, ERCC6L2, LHFPL2, MAP1LC3A, SAMD5, MYO6, ENSG00000283635, PHPT1, CNTN2, VSTM4, DOCK5, TCF7L1,
GNPTAB, AC009133.2, TRAF2, KLHL13, AC005696.1, AC019254.2, ZNF207, THTPA, OSER1-DT, ACTG1, YARS1, LYL1, METTL26, FXYD1, ECSIT, OLMALINC, MECP2, HSPA2, ZBTB22, DLG2, SPEG, UAP1L1, ENSG00000261130, BRSK1, LGI4,
BEND3, MATCAP1, FRMD6, SORCS2, MLH3, IRF2BP1, CACTIN-AS1, C2orf69, ZBTB1, FLJ33534, TOGARAM2, AC015802.4, LYNX1, PAPOLB, PAFAH1B2P2, WDR62, MANF, SULT4A1, ZIC1, CIDECP1, C3, CRYL1, SORT1, SYCN, KIFC2,
ATXN1L, NMT2, CYB561, ARMH4, ELAC1, KDM6B, RN7SL736P, AC016876.3, NPAT, TUBA1B, ENSG00000228043, CFAP298-TCP10L, ENSG00000267676, ZNF608, KLRC1, FMC1, USP3-AS1, DHX30, CCS, ANKLE2, CABCOCO1, AMER3, RLN3, RNU7-195P, TRMT2B,
AP005901.2, ENSG00000173366, IRX4, MLLT3, ZCCHC12, GRK3, NUSAP1, MTMR4, MIR1915, ELN, LFNG, TEKT3, DCP1A, AL450992.1, SMC4, C10orf95-AS1, AC108488.1, KDM1B, FAM162A, LDB3, H2BC21, AC130343.2, RUSC1, SEPTIN8, PTPN1,
CDHR1, KPNA1, MYCBP2, STAM-DT, ZNF574, ZWINT, ITGB5, MYT1L, ATL1, RN7SL32P, BRPF3, MEIOB, ENSG00000281042, WDFY1, PLBD1-AS2, RN7SL68P, NAMPT, ENSG00000235734, SLU7, AL034548.1, ITGB4, PPP2R2D, CPSF4, RHOBTB2, MARK3,
RBFOX2, ABCA17P, DAPK3, ENSG00000249293, CCDC83, CD68, CTNND1, OSBPL9, AARS1, RN7SL685P, NOTCH2, AC007285.2, GTF2H1, KIF3C, ANXA7, KRT18P56, KIF23, ALAS1, TMEM128, NR3C1, NKIRAS1, AGPS-DT, ATP13A1, SPATA2, LINC01970,
PRCD, SLC16A7, ENSG00000228917, ENSG00000176124, CFAP70, ZKSCAN2-DT, EBF2, RNASEK-C17orf49, CARHSP1, SMIM10L1, FST, HLA-DMA, ENSG00000248668, ENSG00000273800, ZNF227, SP4, CDC42SE1, SLC37A3, AC064836.3, XKR4, ENSG00000265818, ACVR2B-AS1, ENSG00000263096, CTSC, RAB35,
LOC107985792, FTH1, MAP3K11, CFAP61, DPYSL3, ENSG00000197536, CASP7, ZRANB3, POLI, TST, JUNB, ULK1, ENSG00000250962, FCHO2, CYREN, EFEMP2, TPBG, GATM, ENSG00000237863, AC100801.1, EBLN3P, FAM181B, AL713866.1, ATP10A, CSF1,
KDM3A, BCAT1, AC016738.1, PAQR5-DT, POLA2, HPGD, CRTC1, LOC100420423, UQCC6, BLVRB, LEMD2, ENSG00000237854, AL121761.1, RNASEH2C, MYO18A, RNU6-48P, ZNF7, GATA5, LRRC45, ITGA6, TMEM87B, B3GNT8, H1-4, NOL6, RPS29P19,
LOC105370103, PPA1, ENSG00000233825, ENSG00000241889, SEMA6D, TMEM132E, AP002840.2, SMPD3, SNCB, EIF2S2, SNRNP70, NDUFA6, XRRA1, ZNF394, CTR9, ESRRA, PKP1, PRDM10-DT, XPO6, TEDC2-AS1, ENSG00000266050, INTS5, RNU6ATAC, MAPK1IP1L, MSH6,
POPDC1-AS1, SNCA, ENSG00000271335, ITGA9-AS1, AC092468.1, ENSG00000223725, HLA-F, LRRC49, CAPRIN1, ADORA2A, PPFIA3, MAP7D1, SUN2, DENND6B, BRD7P5, LDAF1, TRMT11, ZNF273, ENSG00000255254, ARL16, NBEA, SURF4, SNX15, TMEM69, ENSG00000270316,
VILL, SNPH, DYNLL1, XPNPEP1, QKI, LRIF1, FAM3B, ENSG00000244619, ZNF385B, AL137060.3, RNF187, ENSG00000259984, UBOX5, EDN1, Z97653.1, FLVCR1-DT, PDE2A, RIMKLA, DIRAS3, ABCB4, RTBDN, ENSG00000255872, ZFR2, AL445645.1, SLC6A2,
RHOA, MTUS1-DT, SEMA4A, ENSG00000225407, EXT2, CRAMP1, PAX2, DTNA, GTPBP6, ENSG00000270607, MRPL14, ATXN7L3B, HDAC7, SNORD27, AL136360.2, ZNF32, STARD4, ALDH4A1, LINC02831, ENSG00000279861, AC111149.1, MAHAC, C21orf58, AKAP8, ENSG00000259700,
ICMT, ZNF420, CCDC107, KRABD4, TSC2, ENSG00000181741, IRX2, ENSG00000259826, ZNF433-AS1, KCNA3, SDHAF4, AL121772.2, ENSG00000251445, NEIL3, AC087289.5, LRRC8D, TRAP1, SMG7, EFCAB6, AP003068.1, AP000317.1, SMARCA1, ENSG00000226912, POLG-DT, CCDC90B,
ENSG00000260282, TYW5, ENSG00000246898, ENSG00000267751, ENSG00000251161, MOK, FIP1L1, H1-8, ENSG00000277830, FRG1CP, AC026780.1, INPPL1, BCL11A, UNG, SMNDC1, MIR100HG, BAZ1B, FSAF1, ENSG00000273249, KRI1, GPALPP1, MAST3, MIR181D, STKLD1, SOX9,
LINC00839, AL121944.1, CHD9NB, PBX2, QPCT, VPS9D1-AS1, ENSG00000279369, ARL4A, AC009041.4, ZNF568, PTPRU, GAL3ST3, CBX1, GSK3A, PDHX, TUFM, TPRA1, RNF139, TPD52L2, AC009403.2, LAMB2, HK1, POLDIP2, PKIG, ENSG00000275294,
ENSG00000259577, SMYD4, C4orf33, ENSG00000238166, ENSG00000255121, ARSG, SELENOH, DDA1, LINC01750, RAD51C, PYROXD2, INIP, N4BP2, HAUS5, KCNJ2-AS1, DCTN6-DT, NDUFS3, CHGA, ZFAND2AP1, RPP25L, CIRSR, TOP1, B3GLCT, DYNC2I1, CFAP418,
THAP2, MAP1LC3B, EEF1B2, HSPB2-C11orf52, EIF3D, TSPOAP1, STARD6, ZNF302, KRT8P18, PKD1P6, ST8SIA5-DT, ATG13, RNF31, ENSG00000277108, RBKS, ENSG00000240163, SAP18, ADAMTS6, BRWD1, ENSG00000170919, ENSG00000279689, ONECUT1, NWD1, NAXD, CFL1,
ENSG00000233951, URGCP-MRPS24, TATDN2, USP49, MIR4727, OPN1LW, ELOF1, PIK3CD-AS2, ZNF143-AS1, CDV3, ENSG00000248227, LOC101928335, TMEM141, LRSAM1, WWTR1-AS1, GSTT4, ZNF566, RNGTT, GLUD1P3, RPS13P8, AC109349.1, ISOC2, RUBCN, HACD2, VPS51,
CDK5R1, UNKL, KHNYN, MIR210, RAB22A, CCDC61, AL162171.1, CD34, LOC105378933, ENSG00000223473, ALOX12, TENT5A, FBXW7, CDH6, AC040174.1, RALGPS1, COQ8A, PREB, AC114730.1, ENSG00000249240, BCL9L, LOC101927845, ENSG00000203709, SLC25A37, ASIC4,
NOCT, AC124276.1, DIRAS2, FAM185A, MCMBP, ENSG00000225511, SNX32, ARRDC3-AS1, MCF2L2, NENF, TPST1, CENPCP1, INTS7, ZCCHC14, ENSG00000250600, TMEM51, NARF, LINC02366, METRNL, ZNF251, PAPOLG, NAT9, PTGES3P4, CRIP2, VLDLR-AS1,
ENSG00000272752, MOCS1, FAM227A, ST3GAL1, ENSG00000272888, ENSG00000233509, MIR181C, ZNF892, XDH, ODAD4, ZNF2, ENSG00000229367, ENSG00000282975, TLX1NB, TMEM259, HTATIP2, ECE2, INSIG1, CLP1, C1orf210, REXO2, RIOK2, ERCC1, PRKACA, BLTP2,
CHP1, WAPL-DT, AHCY, SREK1, XXYLT1, MIR4281, EIF1B, ENSG00000250243, FBXW2, HNRNPC, CEBPZ, HPCAL4, MRPS27, ZFAND2A, RRAS2, TIAM1, LPIN2, FXR1, INTS14, AL008721.2, CTCF, DOP1A, TSEN54, C8orf58, TBPL2,
FOXK1, RPS26P46, CCDC28A, PLEKHA3, PCYOX1, NICN1, BBS12, POP4, DGKA, RNU6-1055P, KLHDC10, VPS13A, AP000640.1, AGBL1, IFI6, CAPG, LRAT, BCL10, ENSG00000248491, RUBCNL, ZNF142, MIR5700, MTERF3, PTGES3L-AARSD1, SSRP1,
RN7SKP206, ABCB10, AP000842.1, ENSG00000230140, LINC02069, NEURL3, AC104123.1, C10orf143, RAET1E, HCLS1, ATG2B, UBE3D, MAFTRR, KCNN2, PRR14L, ENSG00000272410, IL1R1, ENSG00000263873, ANAPC4, PBX1, KPNA4, LOC100288001, ENSG00000257155, SEC61G-DT, ENC1,
CTDSPL2, HMGCR, TNFSF13, SLC6A9, ENSG00000272384, CEACAM18, ENSG00000255581, ENG, SNORD104, PCNA, DGKD, ARMCX1, UNC5C, ORC6, TMEM230, PCOLCE, ZFHX3-AS1, AKIP1, LRPAP1, ENSG00000178636, EIF4E2, PTPN23, ADAP2, CELF3, RFX5-AS1,
AGO2, POLD2, ENSG00000256950, BTG2-DT, ANTKMT, THAP5, SNORA14B, LAGE3, NPTN, SNRPA, FOXM1, ENSG00000237298, TP53I11, PPARD, ENSG00000228782, PIAS1, HOXB7, C22orf46P, TBC1D31, WT1, SPRED1, RBMS2, GXYLT2, CLCN7, TPGS1,
PSMD5, ZNF787, ACP2, TRPC4AP, ENSG00000272269, APH1A, AC087276.2, ENSG00000254887, AL353771.1, CKLF-CMTM1, ZNF620, SYNRG, LHFPL5, PSMC3, ZBTB2, DYNC2I2, REV1, CREG2, KMT5B, ENSG00000280187, TBX2, MAGI3, NBPF9, LHX3, LOC105370532,
WAS, ZNF589, ENSG00000272931, ENSG00000282682, ENSG00000244153, NOLC1, SPIN3, XIAPP3, APOO, LONP2, STIL, INTS4, HSD11B2, EED, EZH1, TRIM4, TMEM223, POLD1, ZC4H2, API5, ANGPTL6, DPCD, ENSG00000206145, AKAP1-DT, DPYSL2,
ENSG00000254635, GNG4, DDX21, DNAJA2, ENSG00000250349, ENSG00000214826, CCDC8, ENSG00000262099, ALG10, TESK1, RPS9, HTR5A, FARSB, FAR2P2, RAD51, AL445490.1, CCDC142, LBH, ZNF746, AC016735.1, ENSG00000258500, DUX4L18, ENSG00000261427, ZNF652, ENSG00000280222,
TMEM215, RAMP2, TVP23A, FAM228B, MVK, ENSG00000232249, CD47, ENSG00000279283, BECN1, SLIT2, PAK2, ENSG00000230091, SUPT6H, ENSG00000272869, MARCHF10, EIF4E1B, RSBN1, LOC105375268, PABPC1, KANTR, PLOD2, AC026495.1, PRSS8, CPB2-AS1, EYA3,
RSPH1, SLC25A45, SPAG9, TEKT2, CWC22, DGCR2, MARK2, ARHGAP28, EIF4A3, TGFB1I1, SNRPD2, CEP78, ENSG00000279212, LINC02870, TMEM80, WDPCP, AC012368.1, SYT2, ZNF324B, RNA5SP18, SRI-AS1, OGFOD2, PYDC1, PRKAR1A, BCAS2,
PICALM, AC112220.2, AC087399.1, ZNF407-AS1, PRRT4, ITSN1, DNMT3B, FRMD8, WDR43, ARFGAP1, TRIM39, EEPD1, SMC1A, HGH1, MRPL36, ABCA10, TATDN1, PLCH1, ENSG00000278572, SH3GLB2, PLEKHF1, LINC02981, MKRN3, SNRK, TK2,
AC024267.6, SPAST, ENSG00000251107, DDX19A, CLPX, SERPINE2, QTRT1, ADCY1, GABRB2, WDR38, SNORD34, C12orf56, MMP13, LINC02377, YY1, SHQ1, PTPRK, BAX, ENSG00000230098, TPCN2, ZNF471, NRG2, PRKCB, ENSG00000242444, ERCC2,
ATXN2, KIF15, PMM1, LRRC32, FOSL1, AEBP1, ERCC5, RASSF6, ENSG00000267740, UBL7, CCDC28B, C16orf46, CEP76, VPS53, ADAT2, APCDD1L, MLF2, GPR132, CNPPD1, ARHGAP45, SLC1A2, TPI1, ENSG00000269471, ENSG00000276664, ENSG00000180071,
PIH1D2, ZNF644, ENSG00000255933, POLR3K, STK24, BNIP3, TTC13, BAG3, ENSG00000234509, WIPF1-AS1, CHRAC1, AL450990.1, SLC25A36, ZNF790-AS1, RPL27A, GON7, ANKRD39, UBE2L5, PREX2, PUS7, SUPT4H1, RNF157-AS1, SPMAP2L, FDXACB1, SNORD58A,
ARHGEF7, AL592295.4, PRKD2, CLTCL1, NOS1AP, LOC101929408, NDUFB1, SNORD115-32, TCAIM, VPS41, ENO2, CPEB3, MAD1L1, SEC14L2, NR2F2, GTF3C1, RAB15, LOC124904411, PLOD3, RAB9B, NRM, PURG, RPN1, XAB2, CACFD1,
AC068580.1, ZCCHC18, WDR18, ABCA13, SLC25A42, KIF27, ENSG00000266994, MAGED1, ANP32A, SPHKAP, AC044839.2, SLC6A15, HERC5, IL12A, ENSG00000213177, ALDH2, ETV4, RAP1GAP2, FZD5, LINC01559, GOT2P3, PTAR1, HIGD2B, CT75, Metazoa_SRP,
MIR199B, NDUFS6, THAP9-AS1, GALE, PARP1, CKS2, ENSG00000250562, ENSG00000116957, CHRNA2, TIMM29, GTF3C2, HDAC9, RNASET2, PLAC9, TMEM123-DT, SERBP1, SLC22A5, ENSG00000255339, THUMPD3, ZAP70, ENSG00000214210, MIR3912, ENSG00000260803, MFGE8, ZNF564,
CARMIL2, TRIM67, ENSG00000280331, ENSG00000186493, SLC9A5, NMRAL1, FAM133B, CSTF2, TFIP11, ENSG00000232603, PCGF3-AS1, CEP68, VRTN, NIPSNAP1, AC120024.1, NCBP2, IFI27, AC020765.2, ENSG00000280152, ENSG00000256450, CLUL1, CDK6-AS1, FECH, GREB1L-DT, LOC105370941,
ENSG00000254762, ENSG00000224063, PPIH, FOXP4, AGBL2, AL139099.4, APH1B, TMEM245, CCT5, PCNX4-DT, GOLGA3, LMO7-AS1, ARHGAP20, NDFIP2-AS1, KCNK13, ENSG00000245958, ENSG00000256028, HSD17B4, PCAT7, SMIM17, ENSG00000272081, CFAP73, C9orf43, C18orf32, MAFK,
KAZALD1-DT, MORF4L2, LOXL1, ZFYVE19, CCDC97, ENSG00000213295, MPC1, SLC22A11, TBC1D8, HORMAD2, TYW1B, ITGA5, ACOT8, MIR124-1HG, FBLIM1, DCHS1, INSM1, ENSG00000271849, KIAA2013, CIAO1, PTBP2, LOC124904642, NKAPD1, PYGO2, AP001476.2,
STK25, CAPN7, ANKRD7, ZNF25, MRPS33, MTFR1L, GABBR1, MIR762HG, BSX, LARP4, F2RL3, RAD17, VESTAR, FABP3, GIT2, DDHD1-DT, CYP27A1, ENSG00000215512, TRIR, TTC41P, DKKL1, DBNDD1, CISH, PDE2A-AS1, ENSG00000231881,
ARB2A, NEK3, AFF1, ZNF16, RPL37P19, NIFKP5, LMO1, NELFCD, LINC01115, ENSG00000272645, TSPAN12, KRT18P55, TMEM200A, AC135048.3, RPS7, ZNF696, POMK, UGDH, KRT18P7, CHM, PARL, ETV5, ENSG00000234383, ENSG00000243915, RPS15,
SLC4A4, GPR6, HMOX2, CCDC126, TM6SF1, CDAN1, NUP153, FZD4, AGTRAP, ABHD13, GPRC5D-AS1, MAPT, ZBED5-AS1, HMOX1, HTD2, CNRIP1, COPS6, ENSG00000267322, ERVW-1, CAPNS1, COMMD3-BMI1, LINC01591, AC105180.1, SIL1, TMEM132E-DT,
TECR, KLHDC9, OSCAR, AC011603.3, DYNLT2B, TRAPPC1, RIPOR2, PRMT9, THOC2, SDC4, SH2D2A, TNKS2, DBX2, AKAP5, NRROS, MEF2C-AS1, BOK, SHROOM1, ENSG00000235994, L3MBTL1, NUFIP1, CUL5, DCPH1, CHMP7, ARHGEF17,
AC009487.1, LRRC8B, NKD1, GOLM2, NUP85, RCN3, ENSG00000260806, KCNA1, BABAM2, RGS6, ARPP21, RGL3, CBLL1, SLC16A12, TERF2, AC053503.4, TLNRD1, ZNF217, SLC67A2, CNGA1, CNTNAP2, LOC100507250, ATP5ME, SCN4A, JMJD7,
LINC03040, LOX, SLC45A4, CLDN4, SEC61A1, MYO3B-AS1, CCNF, ENSG00000225446, STXBP4, SPHK1, ANAPC10, MTMR2, DENND2C, STAC, ENSG00000233203, SNHG28, GSDMA, ZDHHC9, ZNF274, ARRDC1, AL162412.1, NSFL1C, FRMD5, ENSG00000280554, SLC1A6,
JMY, DCLRE1A, AC117402.1, NUP54, EXD3, BEND7, AC243585.2, TGOLN2, POP5, PDGFC, ENSG00000232983, KIAA1958, PMAIP1, AMMECR1L, AC015813.4, ZNF296, SAMD14, FADS1, SCYL1, TTPAL, LOC124900310, COL25A1, HOXA10, KRT79, SEZ6,
NTN1, LACTB2, ENSG00000225039, ADAM11, KCNJ8, ENSG00000283529, TOMM40L, ENSG00000283549, CMBL, ITGB8, ENSG00000236514, FBN1, SLC30A4, CLDND1, HOXA11-AS, C9, RUNX2, DYNLRB1, GNL2, TTC27, NR1D2, AMPD3, GLB1L, CANT1, CLSTN3,
SNCAIP, NHSL3, SDHD, FUCA1, AL096869.3, PSENEN, RECQL, MIR3143, BTBD7, RHPN2, ACOX1, AL157813.1, ENSG00000263809, ARID4B, NDUFB2-AS1, FRMD4A, LINC02818, ZFR, DENND2B, PDCD10, TBC1D9B, ENSG00000246889, LRP12, H3-4, ZFAND4,
SPAG7, PRR5, UGGT2, EPHB6, MTHFD1L, SELENOI, ENSG00000182257, SUCLA2, AC051619.7, SLC35A3, GSAP, ZC3H12A, FNIP1, ELF2, ANKRD52, YPEL3-DT, CCDC88A, TACC3, MRGBP, MRPL48, RFTN1, CYTH2, ZNF667-AS1, UGCG, LHX2,
PBXIP1, LINC01117, CBFA2T3, CD72, DYNC2H1, NPLOC4, RNU5B-1, ENSG00000258469, MTUS1, MAK16, AC013565.3, ENSG00000231471, PCDHAC1, PPME1, RAB3D, LINC01409, MALAT1, CLDN1, DIPK1A, ENSG00000228791, MACROD1, GPR4, RNA5SP219, GOT2, POLR3E,
PLEKHB1, IQSEC2, ASB8, RCAN1, AL121906.1, CELSR2, KCNC4-DT, TXN2, LEF1-AS1, PAPSS1, GRAMD4, MIMS2, BBOX1, RTL8A, NKIRAS2, ADORA1, BRIX1, INPP5E, PDPR, FKBP4P6, SNU13, IL17D, MT-TD, MRPS2, SARS1,
SNAP25, ZMPSTE24, NDST1, ZNF792, CFDP1, HAPSTR2, EPIC1, STAT2, ENSG00000177822, CASP3, LOC124904072, NECTIN4, CECR3, SNAPC5, TAS1R1, NATD1, MIR132, CPM, ANKRD12, DSP-AS1, BTF3, STYX, RNU6-826P, ENSG00000272734, AC017048.3,
BLZF1, NPHP1, FHL1P1, BCORL1, ENSG00000233868, AP5Z1, CYTOR, LOC389199, ENSG00000271576, PAG1, LOC105372424, CORO6, PAAF1, H4C2, ENSG00000264187, ENSG00000228616, TTYH3, EIF4ENIF1, ADGRA2, ENSG00000145391, AC018653.1, MKI67, FXYD7, AC097358.2, BRD7,
KCNE3, PSMD9, MEF2C-AS2, INTS12, SLC35D4, ARSD, ZNF653, THUMPD3-AS1, CHD4, POMZP3, FERMT1, AC034114.2, SEMA4D, ENSG00000214330, MAP2K4, ENSG00000253227, WDR11-DT, USP22, GSEC, ENSG00000273184, VMA22, RPL13P5, UBE2I, MINDY1, RAB33B-AS1,
CSRNP2, RPL36, CEP290, C11orf87, CPLX3, ATG12, ZNF584, ENSG00000257830, AC211476.2, ELP5, ENSG00000255136, LINC02742, FIZ1, CYP2E1, FRY, GTF2E2, TTC14, C6orf136, PLA2G4D, AAAS, CHKB, GALNT11, AC073508.3, C13orf46, STAG3L3,
AL445288.1, ANKRD16, RAB41, ENSG00000197943, LPAR1, SYNGR4, SNHG8, PCBP1, LINC00680, SLC75A1, USPL1, AP3M1, GLB1L3, ENSG00000182621, KCNJ2, STK32C, TMEM132A, DGKE, ZDHHC8, ENSG00000282995, ENSG00000245281, MARCHF8, ACOT11, SIK2, GATA3,
SLC6A3, LOC124900339, RFXANK, SPINK13, ENSG00000258311, PRPSAP1, NLE1, GNG12-AS1, VASH2, FAR2, MYCN, NBEAL1, CPVL, DDX39A, PTP4A3, RNF170, RN7SL370P, SPNS3, AC137630.3, USP43, POLDIP3, CENPS, ATXN1, GLRX, SSNA1,
AL161772.1, TYW2, HOXC-AS1, STIM1-AS1, CLDN6, SSBP2, CDK13, ENSG00000276388, EPHA1, TAPT1-AS1, INTS6-AS1, PTGER4, KRTAP19-5, CNPY2, DCK, BRD1, GPR176, ENSG00000276805, H2BC4, LPXN, IFFO2, FAM135B, KCTD9, MTFR1, CHCHD10,
MBL2, ALG13, RAPH1, DENND6A-DT, ZMYND15, NEUROG2, LYSMD2, SENP2, RPS17P3, ENSG00000187952, MEGF8, AMOTL1, RPL21, DOHH, NUP160, ENSG00000260233, ENSG00000273340, SIRT1, ENSG00000259441, SPAG5, ENSG00000204429, FAM181A, JMJD4, ENSG00000277035, ENSG00000278404,
NEK8, MIR218-2, C4orf46, AC097372.1, ENSG00000228957, GRIPAP1, UBL4A, ENSG00000164616, EHBP1, LEKR1, FH, ATP8B3, AC009812.1, C3orf52, DDX11L17, CP, USP19, TIGD5, ENSG00000259844, COG1, KCTD13, TDH-AS1, KIAA0753, TMEM79, AP4B1,
MICU2, TBL2, RFX8, SNHG10, AL021153.1, DPH5-DT, ZSCAN18, BLTP1, SRM, SUFU, TMOD2, ENSG00000215478, ZNF470-DT, ECI2-DT, ENSG00000269181, IP6K3, AC110285.6, ZNF385D, AC100872.2, PNLDC1, CEP295, SMIM19, NDUFAF4, RNU6-1, AC114956.3,
PARP10, GGN, FCHO1, ENSG00000253213, PLD5, KMT5C, SPATA13, NAPG, ZNF860, ATOSA, ENSG00000259157, UNC79, COPG1, SPIN2P1, ZRANB2-DT, TAX1BP3, RRP7A, TYMP, NEUROG3, ZBED3, ZNF460, AL732314.6, ENSG00000227702, AFDN, C7orf57,
SMTN, NMD3, NRIP3-DT, ARFGAP2, DNAJC5, C12orf43, MARCHF10-DT, KLHL5, LANCL2, YY1AP1, RSL1D1, AC244034.2, L3MBTL2, NR5A2, RAI14, SLC25A26, LRRC36, NUP133, ENSG00000213301, ARL2-SNX15, THOC5, PPP3CB-AS1, BCDIN3D-AS1, CEP135, ZFP28-DT,
FKBP15, DESI1, LRRCC1, LDLRAD4, ST3GAL3, PPP2R5E, PCSK2, OSR2, TSPOAP1-AS1, ITSN2, PRPH, NOP35P1, CHPT1, TTC39B, TIMP1, ROGDI, SNORA16A, ENSG00000272710, ENSG00000279799, MOB1A, ENSG00000249452, TMEM237, COXFA4L2, PRPF4, ENSG00000279692,
KIF2C, TUBB, MDGA2, TEDC2, H3-3A, LINC02709, ENSG00000261514, MAN1B1-DT, IL2RB, SIGLEC1, SNORA24, MRPS30-DT, THBD, ASAH2B, AL133396.2, EXOC6B, CNOT6L, POP1, CDC25B, TIPE3, ENSG00000250522, TMEM203, EPB41L4B, COG8, AL049780.2,
ENSG00000261431, GNB1, RNU6-327P, HSPA12B, POLR3H, NECAP2, LINC02226, MYL12A, RPS6KB2, ENSG00000267778, GARS1, FAM86B2, TOP2B, IL17RB, CCDC125, MIR4422HG, AC009570.1, GBX1, PHLPP1, POLR2J3-UPK3BL2, TIMELESS, RAB14, PLEKHM1, SRP54, LOC124904048,
NOVA1, MSMP, HRK, LOC124907880, MACF1, MAPK7, CALU, RPL7AP17, ICE1, SPRED2, GTF2E1, ENSG00000253234, BTN3A3, PXDC1, RAB27A, RHOT2, CAPN1, RAI1, ENSG00000279075, APBA2, REEP4, ENSG00000249116, BKGD, TMEM256, ENSG00000270299,
PDE4A, AC026458.2, IDH1, ENSG00000236790, MAPRE1, ELK4, NUP37, DIP2C, ENSG00000249085, CNBP, DHRS1, CCDC178, EIF4EBP1, ENSG00000234476, NFATC2IP, DHRS13, KCNC1, UQCRFS1-DT, HCG18, DUS4L, PRKCQ, KCNJ10, BMS1P4-AGAP5, ENSG00000267767, ENSG00000234233,
SLC12A9-AS1, ENSG00000267699, CKS1B, HADHB, DPF2, PNO1, EHD2, ZNF425, HSPA1B, DLG3, AC099753.1, ZSCAN5A, PDHA1, AC074099.1, DENND5B-AS1, CYP1A1, MPHOSPH6, SECISBP2, MAP4K3, HSP90B1, HHAT, B4GAT1-DT, CFAP91, LGALS3, SSBP3,
DNAH5, GATA6-AS1, ENSG00000249743, PTGES2, LYPD6, BORA, EMC9, SRP14, GSX1, ENSG00000253569, LRRC57, HRAS, SSBP3P5, LSS, ZFAND2A-DT, DRG1, EBNA1BP2, IFI27L2, SLFN13, LONRF1, GABRQ, ENSG00000259863, TSPAN32, ENSG00000237008, TRIB1,
ELAVL3, SLC38A1, LINC02434, LOC105372969, KILH, NSL1, CPEB2-DT, ENSG00000279491, CD109-AS1, TMED9, PYY2, TMEM33, GRK3-AS1, FAM241B, CTBS, CDKL3, ENSG00000215006, DLGAP4, INSIG2, AKT2, ENSG00000250770, UNC5B, ENSG00000236712, MFHAS1, GIPC1,
NPW, NKX2-1, SACK1C, RPL32, GARRE1, LRP4-AS1, TBC1D32, MEPCE, IRAK1BP1, RPS2P11, PRRT3-AS1, BRCA2, TRAV11, FUT8, ZNF546, AL139286.2, CISD1, CDK10, DENND5A, LINC01607, ADAM32, TTLL12, ANKH, ENSG00000259843, DRC3,
SCNN1A, AL359182.1, STK35, ZC3H14, TRAV8-1, ENSG00000232259, AP001267.1, ENSG00000264570, UTP25, ZNF747-DT, VAPA, HYAL1, GCAT, ZSWIM8, LOXL3, UCKL1, UBE2Q2P1, RPL41, BZW2, AKAP3, ENSG00000280571, ZFHX2, PMS2CL, AC008608.2, DIO3OS,
MYO7A, SAMD4B, SOCS5, EPS8L1, MGLL, MAMSTR, IKZF5, POLE4, ENSG00000273025, MBLAC2, CARD14, UTP20, SRPK2, H2BC2P, NSUN4, AC006116.9, TICRR, MPDU1-AS1, AP001269.4, ENSG00000267506, VTI1A, JAK3, ABCC13, WDCP, EPS15L1,
LOC643381, DTX4, YTHDC2, DHTKD1, LRP1, HOXA1, EML3, PAQR6, CXXC4, COMMD4, ENSG00000258999, AL512604.3, ENSG00000229582, CA5B, SKP2, AC007663.3, PEG10, LNPK, AGK-DT, GJD2, SSTR2, SMARCD2, ARPIN-AP3S2, ENSG00000229539, TMEM126B,
PPARG, HSD17B8, LPGAT1, NUCLEOLIN, AP003555.2, VPS52, ENSG00000278013, ALG1, GPR158, AC080013.5, AC104758.2, SP3, AL020997.2, HYCC2, SYNPO, NADK2, AFF4-DT, MITD1, COX7A2, HDLBP, AMPH, H2AC12, RFESD, PSD3, MDH1,
HMGXB3, FGF4, NICOL1, PPP2R1B, ENSG00000240524, BMPR2, CCDC51, LIPC, AC018558.1, RNU7-124P, ENSG00000260498, SMIM10, GLRB, CENPT, DNAJC6, DDX41, NEK2, REST, ENSG00000205464, ZDHHC6, ENSG00000213362, NCBP2AS2, SEPSECS, COL14A1, ENSG00000269038,
KRT17, PAFAH1B1, PDE7B-AS1, CELF5, SCNN1D, AC012363.1, TELO2, LOC647132, UCP1, ENSG00000225264, ERI1, GPC1-AS1, ZNF821, CENPQ, SHMT2, TMEM220-AS1, TRADD, LCN9, KCTD16, ENSG00000273472, ALKBH4, SNX14, ENSG00000234076, NARF-AS2, HSD17B14,
IL6R, STX5, APC, MAP4K1, CCDC106, CIBAR1-DT, RASGEF1A, ENSG00000250644, USP9X, VPS26A, GALK1, THAP8, FRMD6-AS1, SEC22C, PROSER1, PLAC8, ADNP, ENSG00000279601, LOC124909376, NTMT1, LOC124904522, GATA4, PRDM10, TM4SF18-AS1, CDKN2B-AS1,
SHCBP1, ENSG00000225979, DNAJC19, JUN, CD99P1, AC242426.2, DUSP7, OGFR, MTSS1, RRAGC, SRSF5, BTG3, SCARNA17, FANCL, ENSG00000224555, TPT1, HSD11B1-AS1, SLC39A13, CNDP1, EMC4, NTF4, SLC4A7, FAM117B, UBE4A, INPP5F,
FSCN1, FGFR3, ENSG00000232057, ENSG00000261485, HELLS, COL1A1, ACSL3, R3HDM2, ENSG00000272381, ARPC5L, KRIT1, CCDC86, TMX2, MRNIP-DT, ENSG00000259917, AL512625.2, LOC101927793, ENSG00000224097, SLC38A5, CORO1C, ENSG00000266933, MRPS30, LINC01638, FNTB, CKAP5,
HIGD1A, LOC124902013, ENSG00000223478, ELL, TASOR2, ETFBKMT, ZSCAN31, ASGR2, AC233309.1, RIOX2, PSKH1, PC, ETV3, SCHIP1, ATP6V0E2, CADM3, YTHDF1, SLC6A8, HCCS, FBXL16, ENSG00000245322, LSM14B, ILF3-DT, ZFP36, IRX1,
PAIP2, AC022784.3, AC138466.1, TCEA2, ADGRL3, RTN3, LOC105372295, FMN2, SLC25A19, AC145207.7, CYBRD1, FRG2IP, SPRY2, LRRC37A3, ENSG00000278952, SLC6A7, GAD1, PPP2R5CP, GTF2I, NAGPA-AS1, CAMK2D, HCFC1, NDUFC2, PLEKHD1, PLXNC1,
ZNHIT1, LCOR, ARHGEF17-AS1, SGO2, TENM2, ENSG00000277524, KLC2, CPEB2, HMGA2, ACTL8, MRPL40, DPP3, SUZ12, RGS9, SLC38A9, TUBB4B, MAP3K12, JAKMIP1-DT, RNY4P29, IL22RA1, SPON2, EIF4G2, SHOX2, ARL3, MIR1915HG,
GTF2H5, CHD5, RNU6-144P, MYEF2, AP000997.2, ENTPD3-AS1, ENSG00000224128, RORC, CDPF1, HM13, SHARPIN, ARFGEF1, UNC5D, FNDC1, KRT18P39, RAPGEF3, RNU12, CDHR3, LOC100130331, SELENOOLP, TSPAN14, FIS1, BCL2L11, DYNLT1, LINC00667,
AL121748.1, ENSG00000225978, ENSG00000283000, TTC38, BX322559.1, VAT1, PDAP1, KIAA0232, GATD1, FAN1, RAP1B, RTN4RL2, LAMP3, ENSG00000223714, EMP2, ASCC3, SCIRT, ENSG00000250407, MPP2, DDHD1, TRIM9, KIR3DL3, DBF4, SFMBT2, GPR108,
ENTPD4, RPS4X, MOV10, TEAD1, SCLT1, SPIRE1, AMFR, ENSG00000259215, ZNF84-DT, SECISBP2L, IRS4, ITPKA, SOCS1, AC079610.1, MTERF2, NAB1, SNRNP35, SBNO2, C2orf92, RRP9, ENSG00000231395, AMDHD2, EMILIN1, CDSN, STT3A-AS1,
PDCD5, MAP3K4, HDAC2, SCUBE2, INPP5D, MIR5087, RCN1, MIR196A1, LDLR, NKILA, AC114271.1, LOC124901355, THBS4, SLC7A7, ENSG00000234062, C2orf68, ACSF2, ENSG00000256861, AMMECR1, CCZ1P1, SPRY4, NME4, NCOA7, ENSG00000267594, PITPNC1,
BRI3, ENSG00000234690, NAA25, COMMD10, NFE2L3, AC013724.1, ENSG00000166272, ULBP1, RNF41, RBM48, HSPH1, RN7SL160P, RIMS1, CAPZB, ARHGAP31, CTNNA3, MGAT4A, ENSG00000251427, TMEM50A, LCORL, POLA1, ETV2, ENSG00000274317, ZNF490, TGFA,
NDUFB10, KRCC1, G3BP2, CDK2AP1, TTLL11, BUD13, CLEC4G, SLC52A2, SCARNA13, TTC36-AS1, KCTD8, KIAA0319, TG, ENSG00000227543, AL355075.4, AL121987.1, FAM111A, SLC33A1, TBC1D10C, UTP3, AL160411.1, SELENOP, TOP3B, USP1, UBA3,
CFAP210, RBM26-AS1, PDXDC2P, AL049539.1, MICAL2, ELF4, NCKAP1, COL16A1, SFRP1, TOMM6, AL354872.2, EGFLAM-AS4, PLSCR3, GID4, ABCD4, PPM1F, ENSG00000280303, GATAD1, PHC2, C1orf167, KTN1, ERBIN, MCM3AP-AS1, CIT, EYA1,
SPTLC1, LEPR, USP48, ABCC10, DNPH1, HAS1, PLEKHG2, ZBTB7C, TMEM254, ENSG00000230866, RAB1B, TMEM117, RNU5F-2P, LRRC74B, ARSJ, DDX5, ESYT2, IRAK2, MTARC1, ENSG00000111850, MBD4, SVBP, TMEM114, ANKRD19P, ENSG00000223799,
TMEM106B, POLR3G, FLG-AS1, LOC100287243, PKD2, SHKBP1, FAM227B, COA1, ENSG00000235036, BCAM, DNAJC24, CCDC82, RANGAP1, CHD3, LYPD6B, LDHA, KDM7A, FAM151B-DT, ENSG00000214869, NR6A1, GABRB1, CRLF1, RPAP1, TTC23-AS1, PLSCR4,
PRKACB, RHPN1, WRN, PCBD2, SEL1L2, ARFIP2, QRFPR, XG, PFN1, ADCY3, AURKBP1, ENSG00000221961, TMEM8B, ARX, NAGPA, ASTILCS, SYCE2, GTSE1, ZNF879, ATM, HCG15, SIX1, SHLD2, AC008543.5, APBB2,
HOXB2, BMS1P4, RBM42, HHLA1, UBE2F, TULP1, UHRF1, LINC02764, PSMD7-DT, PPP3CA, LETMD1, SLC60A2-DT, TSR2, HPYR1, EFCAB11, BORCS5, AGAP2, MARF1, MRPS18C, GPSM2, ARHGAP11B-DT, PTGR2, TANK, XPR1, ENSG00000234627,
LOC124900281, PLD6, MIR3154, FANCE, LYRM7, ENSG00000228274, GFM2, BOLA3-DT, ENSG00000259161, ENSG00000272677, LOC124904917, ENSG00000234695, AC007349.1, CTDNEP1, ENSG00000283352, ENSG00000279329, ABHD1, FAM220A, ENSG00000256646, HDGF, NOTCH3, SIRT3, ENSG00000270876, ENSG00000269054, ENSG00000250061,
ENSG00000255085, ENSG00000267120, CASC2, INO80C, AC073046.1, SMAD1, CDK5, ROBO3, PRDX4, AC108142.1, TCFL5, ITGA11, CSGALNACT2, MTMR3, ARHGAP33, KRTAP6-1, TMPPE, SPARC, PACSIN2, MT1G, RN7SL563P, AC010551.3, AC098934.4, ZNF451, FBN1-DT,
DDX42, POMT1, DUSP3, C9orf85, SEMA3B, PM20D2, ARHGAP44, ENSG00000279602, NBEAL2, APOLD1, FBXL12, TMEM97, DDR1, DPY19L2P2, PUS1, SKIC3, AC126763.1, LINC00861, RBM15-AS1, LINC00629, BFSP2, ERBB4, TAPT1, CCDC13, MAGIX,
XRN1, PTGS2, CIP2A, AP000879.2, ETHE1, MTURN, CALR, PPP1R15A, LMTK2, FBXL8, PRKD1, NF1, PLCG1-AS1, SNURF, KHK, GCC2-AS1, DERA, BTNL12P, UBALD2, TMX1, GK5, RNA5SP283, ENSG00000241547, TERB1, ENSG00000270980,
COL9A3, STAG3L4, PCSK6, FGD2, AC079305.1, ZIC4, TLE6, ENSG00000233656, OARD1, XKR8, ACRBP, NDOR1, C12orf57, GPATCH11, ITPK1, ENSG00000230630, ATAD2B, ANAPC11, SAMD3, APOBEC3D, ENSG00000269403, ENSG00000257800, TRIL, MRPL19, AC018730.1,
RNU6-117P, FXYD6, ENSG00000248780, RPS2P6, TNK1, POLK, EIF2AK3-DT, CACNG7, ZNF687, KIRREL1, ENSG00000177337, POLR3D, AP000892.1, LOC105371899, ST6GAL1, GAPVD1, EDC4, TSACC, SPTY2D1, C1orf159, FHOD1, SRGAP1, RSBN1L, PIGK, ZNF517
